# melorheostosis

Organism: Rattus norvegicus
Source: Alliance of Genome Resources disease annotations
Evidence codes: IEA electronic annotation

An osteosclerosis that has material basis in a mutation of the LEMD3 gene which results in a hyperdense bony cortex.

Associated genes (1):
- Map2k1 (mitogen activated protein kinase kinase 1): implicated via orthology, IEA based on MAP2K1 (Hsa)

Identifier: DOID:4253
Synonyms: MEL; Melorheostoses; MELORHEOSTOSIS, ISOLATED; MELORHEOSTOSIS, ISOLATED, SOMATIC MOSAIC; Melorheostosis of Leri
Parent terms: is a osteosclerosis
